congenital disorder of glycosylation type IId
Rattus norvegicus, Alliance of Genome Resources disease annotations

A congenital disorder of glycosylation type II that has material basis in an autosomal recessive mutation of the B4GALT1 gene on chromosome 9p21.1.

Identifier: DOID:0070256
Synonyms: B4GALT1-CONGENITAL DISORDER OF GLYCOSYLATION; B4GALT1-RELATED CONDITION; CDG2D; CDG IID; CDGIID; congenital disorder of glycosylation type 2D
Parent terms: is a congenital disorder of glycosylation type II; is a autosomal recessive disease
Evidence codes: IEA electronic annotation

Associated genes (1):
- B4galt1 (beta-1,4-galactosyltransferase 1): implicated via orthology, IEA based on B4GALT1 (Hsa)
